# Gm17174

Organism: Mus musculus
Source: miEAA, miRTarBase mature

microRNAs (5):
- mmu-miR-467f
- mmu-miR-466i-3p
- mmu-miR-466q
- mmu-miR-466f-3p
- mmu-miR-669c-3p
